negative regulation of hippo signaling
Caenorhabditis elegans, Gene Ontology annotations

Any process that stops, prevents, or reduces the frequency, rate or extent of hippo signaling.

Identifier: GO:0035331
Synonyms: negative regulation of hippo signaling pathway
Parent terms: is a regulation of hippo signaling; is a negative regulation of intracellular signal transduction
Regulates: negatively regulates hippo signaling
Aspect: biological process
Evidence codes: IBA biological aspect of ancestor

Genes annotated directly (3):
- magu-4 (PDZ domain-containing protein): involved in, IBA
- farl-11 (DUF3402 domain-containing protein;Far11/STRP C-terminal domain-containing protein): involved in, IBA
- slmp-1 (FHA domain-containing protein): involved in, IBA
